Organism: Homo sapiens
Source: Enrichr library DepMap WG CRISPR Screens Sanger CellLines 2019
Set type: genes whose CRISPR knockout reduces the fitness of a cancer cell line
Resource: https://depmap.org/

Genes (292):
ABHD17A, ACIN1, ADAM21, ADH5, ALG13, ALG8, ALKBH3, ANKRD42, AP1S2, ARFRP1, ARHGAP11A, ARID4B, ARL1, ARL14EP, ARPC3, ASCC3, ATL2, ATP5MC1, ATP5PF, ATRX, BARD1, BAZ1B, BDP1, BNIP3, BORA,
BPNT2, BPY2C, BRCA2, BRD8, BTF3, C12orf75, CCDC86, CCNC, CDIN1, CDS2, CENPT, CEP55, CFL1, CHD4, CHD8, CLEC18A, CMC1, COMMD3, COX20, COX7C, COXFA4, CSTF1, CXXC1, CYP3A43, DAP,
DAZL, DCLK3, DCUN1D1, DEFB114, DIDO1, DNAJC19, DNAJC9, DPY30, DYRK1A, E4F1, EBPL, EIF2B1, EIF3H, EIF4G1, ELP2, ELP5, ELP6, ENAH, ENHO, EP400, ETFRF1, EXOC1, EZH2, FAM25A, FAM50A,
FAM86C1P, FCER1A, FERMT2, FNBP4, FTSJ3, FURIN, GABARAP, GAR1, GLRX3, GNB1L, GOLGA7, GOLT1B, GPHRB, GPX4, GRAMD2B, GYPE, H2BC21, H3-3B, HEATR3, HLA-DRB1, HYOU1, ICMT, IER3IP1, IGF1R, IL40,
IL9R, IMPA1, ING3, INTS5, KAT5, KAT7, KIF14, KRAS, KRTAP19-6, KRTAP21-2, KRTAP4-12, KRTAP4-8, KRTAP9-2, KRTAP9-6, KTI12, LCE5A, LLPH, LMO7DN, LSM14A, MAD2L1BP, MAFG, MAGOHB, MAOA, MAP1LC3B, MAPK1,
MBIP, MCL1, MCPH1, MCTS1, MDM2, MDM4, MED29, MEMO1, METAP2, MIA2, MICOS10, MIS18BP1, MIX23, MKLN1, MMAA, MMS19, MPHOSPH6, MPHOSPH8, MRGBP, MT1B, MT1H, MYBL2, NAA25, NASP, NCF1,
NCKAP1, NDC1, NDUFAB1, NFYA, NFYB, NOLC1, NONO, NOP2, NOTCH2NLA, NRAS, NT5C1B-RDH14, NUP35, NXT1, OCIAD1, OIP5, OLA1, ORC3, ORC5, OSBP, OSTC, PA2G4, PARVB, PAXBP1, PCM1, PCP4L1,
PDCD2, PDCD6IP, PDIA3, PF4, PFDN1, PHOX2B, PIGY, PLEKHM1, POU5F1, PPM1D, PPP1R15B, PPP2R3C, PRAMEF11, PRB4, PRCC, PRP4K, PSMC5, PSME3, PSTK, PTK2, PTMA, PUM2, RAB1A, RAB1B, RABL3,
RAF1, RAP1B, RB1CC1, RBBP7, RBM48, RCN2, RDM1, REV3L, RFPL4A, RGPD2, RGS13, RHOG, RNF103-CHMP3, RNF11, RNF168, RPN2, RRP36, SANBR, SAP130, SAR1A, SASS6, SCG5, SEC23IP, SFSWAP, SHOC2,
SIVA1, SLC25A38, SMAD4, SNRPC, SOFU1, SPANXD, SPMIP10, SPRR2G, SREK1, SRP72, STIL, SUGT1, SUMO1, SURF4, SUZ12, SVBP, SYNCRIP, TAF8, TBC1D2B, TBP, TCERG1, TEDC2, TEX9, THG1L, TIGD1,
TMEM14B, TMEM167A, TMEM258, TPRKB, TRA2B, TRAPPC13, TRAPPC2L, TRIM49, TRIP13, TTF1, TUBB8, TUBE1, UBAP2L, UBE2Q2, UGT1A7, UROD, USP1, USP7, VAMP4, VCF2, VCX, VCX2, VPS50, VPS53, VRK1,
WDR48, XAGE3, XRCC3, YEATS2, YPEL5, YY1, ZC3H13, ZFAND5, ZMAT2, ZNF443, ZNF468, ZNF479, ZNF559, ZNF574, ZNF705G, ZNHIT6, ZZZ3

Gene list: CHP-212
